# Endometrial Intraepithelial Neoplasia

Organism: Homo sapiens
Source: Rat Genome Database disease ontology annotations
Evidence codes: IAGP association of genotype and phenotype

This is a premalignant neoplastic process that affects the endometrial epithelium and glands. It is a neoplastic clonal expansion of endometrial glands characterized by cytologic changes of the epithelium and the presence of an increased number of endometrial glands. The glands form crowded aggregates with tubular or branching patterns which are cytologically distinct from the background architectural and cytological pattern. It is associated with molecular changes seen in endometrioid endometrial carcinoma, including microsatellite instability, PAX2 inactivation, and PTEN, KRAS, and CTNNB1 gene mutation

Genes annotated directly (1):
- PTEN (phosphatase and tensin homolog): IAGP from ClinVar

Identifier: DOID:9005612
Synonyms: Atypical Endometrial Hyperplasia; Atypical hyperplasia/Endometrial intraepithelial neoplasia; Atypical Hyperplasia of Endometrium; EAH/EIN; EIN; EmGD
Parent terms: is a pre-malignant neoplasm; is a endometrial hyperplasia; is a Endometrial Neoplasms
